# establishment of spindle orientation

Organism: Homo sapiens
Source: Harmonizome dataset GO Biological Process Annotations 2015
Set type: biological process

Any process that set the alignment of spindle relative to other cellular structures. (Gene Ontology, GO_0051294)

Genes (22):
- GPSM2 (G protein signaling modulator 2)
- MOS (MOS proto-oncogene, serine/threonine kinase)
- HTT (huntingtin)
- PAX6 (paired box 6)
- SPDL1 (spindle apparatus coiled-coil protein 1)
- FGF10 (fibroblast growth factor 10)
- INSC (INSC spindle orientation adaptor protein)
- EYA1 (EYA transcriptional coactivator and phosphatase 1)
- MAP4 (microtubule associated protein 4)
- NUMA1 (nuclear mitotic apparatus protein 1)
- PAFAH1B1 (platelet activating factor acetylhydrolase 1b regulatory subunit 1)
- SPRY1 (sprouty RTK signaling antagonist 1)
- CDK5RAP2 (CDK5 regulatory subunit associated protein 2)
- NDC80 (NDC80 kinetochore complex component)
- SPRY2 (sprouty RTK signaling antagonist 2)
- NDE1 (nudE neurodevelopment protein 1)
- ARHGEF2 (Rho/Rac guanine nucleotide exchange factor 2)
- NDEL1 (nudE neurodevelopment protein 1 like 1)
- CENPA (centromere protein A)
- ZW10 (zw10 kinetochore protein)
- CLASP1 (cytoplasmic linker associated protein 1)
- DYNLT1 (dynein light chain Tctex-type 1)

Link: http://amigo.geneontology.org/amigo/term/GO:0051294
